microRNA set: LRIG3
Species: Homo sapiens
Database: miEAA, miRTarBase mature

microRNAs (43):
- hsa-let-7a-5p
- hsa-let-7b-5p
- hsa-let-7c-5p
- hsa-let-7d-5p
- hsa-let-7e-5p
- hsa-let-7f-5p
- hsa-let-7g-5p
- hsa-let-7i-5p
- hsa-miR-100-3p
- hsa-miR-18a-5p
- hsa-miR-196a-5p
- hsa-miR-196b-5p
- hsa-miR-19b-3p
- hsa-miR-202-3p
- hsa-miR-208a-5p
- hsa-miR-208b-5p
- hsa-miR-27b-3p
- hsa-miR-3163
- hsa-miR-3185
- hsa-miR-335-3p
- hsa-miR-3614-5p
- hsa-miR-374b-5p
- hsa-miR-382-3p
- hsa-miR-4272
- hsa-miR-4282
- hsa-miR-433-3p
- hsa-miR-4458
- hsa-miR-4500
- hsa-miR-4678
- hsa-miR-4760-3p
- hsa-miR-516b-5p
- hsa-miR-548c-3p
- hsa-miR-556-5p
- hsa-miR-567
- hsa-miR-630
- hsa-miR-6500-3p
- hsa-miR-7154-5p
- hsa-miR-7977
- hsa-miR-8060
- hsa-miR-93-3p
- hsa-miR-944
- hsa-miR-98-5p
- hsa-miR-99a-5p
